adenylylsulfate kinase activity
Dictyostelium discoideum, Gene Ontology annotations

Catalysis of the reaction: adenosine 5'-phosphosulfate + ATP = 3'-phosphoadenylyl sulfate + ADP + H+.

Identifier: GO:0004020
Synonyms: adenosine-5'-phosphosulfate 3'-phosphotransferase activity; adenosine-5'-phosphosulphate 3'-phosphotransferase activity; adenylyl-sulfate kinase activity; adenylyl-sulphate kinase activity
Parent terms: is a kinase activity; is a phosphotransferase activity, alcohol group as acceptor
Aspect: molecular function
Evidence codes: IEA electronic annotation

Genes annotated directly (1):
- DDB_G0291029 (adenylylsulfate kinase): enables, IEA
